GO term: polyubiquitin modification-dependent protein binding
Species: Gallus gallus
Database: Gene Ontology annotations
Description: Binding to a protein upon poly-ubiquitination of the target protein.
Identifier: GO:0031593
Parent terms: is a modification-dependent protein binding
Child terms with annotated genes: K48-linked polyubiquitin modification-dependent protein binding (6); K63-linked polyubiquitin modification-dependent protein binding (18); K11-linked polyubiquitin modification-dependent protein binding (1); K6-linked polyubiquitin modification-dependent protein binding (1)
Aspect: molecular function
Evidence codes: IBA biological aspect of ancestor; IEA electronic annotation; ISS sequence or structural similarity

Genes annotated directly (4):
- ABRAXAS1 (abraxas 1, BRCA1 A complex subunit): enables, IBA; IEA; ISS
- BRE (brain and reproductive organ-expressed (TNFRSF1A modulator)): enables, IEA; ISS
- TOM1 (target of myb1 membrane trafficking protein): enables, ISS; IEA
- UBAC1 (UBA domain containing 1): enables, IEA; ISS

Genes annotated directly: enables, IEA (10):
OPTN, SHARPIN, TNIP3, RAD18, ZRANB1, BRCC3, LOC100858626, AGL, TNIP2, EPS15

Genes annotated directly: enables, IBA; IEA (6):
UBQLN1, RAD23A, RAD23B, UBQLN4, ABRAXAS2, ZFAND6

Genes annotated directly: enables, IBA (6):
A0A8V0X9S6 PSMD4 SPATA5L1 UBL7 UFD1 VCP

Further genes annotated to more specific terms (17):
ASCC2 ATRIP IKBKE IKBKG MINDY1 MINDY2 OTUD7B PPP1R36 RNF168 RNF169 SPRTN SQSTM1 TAB2 TAB3 UIMC1 WDR81 ZRANB3
